# genital disc morphogenesis (GO:0007483)

Organism: Drosophila melanogaster
Source: FlyEnrichr library GO Biological Process GeneRIF Predicted zscore
Set type: genes predicted for the term from their co-expression with genes already linked to it

Genes (26):
- AGO2 (Argonaute 2)
- aop (anterior open)
- brk (brinker)
- cpb (capping protein beta)
- Dark (Death-associated APAF1-related killer)
- Dcr-1 (Dicer-1)
- dos (daughter of sevenless)
- fs(1)Yb (female sterile (1) Yb)
- Ge-1 (Ge-1)
- Hem (HEM-protein)
- Kdm2 (Lysine demethylase 2)
- Klp61F (Kinesin-like protein at 61F)
- kto (kohtalo)
- kuz (kuzbanian)
- Map205 (Microtubule-associated protein 205)
- mei-41 (meiotic 41)
- mst (misato)
- robo1 (roundabout 1)
- rod (rough deal)
- sd (scalloped)
- Sec6 (Secretory 6)
- SMC1 (Structural maintenance of chromosomes 1)
- spi (spitz)
- Src42A (Src oncogene at 42A)
- tsh (teashirt)
- Vang (Van Gogh)
